Organism: Homo sapiens
Source: Probes & Drugs

Targets (5):
- CYP1A2 (cytochrome P450 family 1 subfamily A member 2): biochemical pActivity 6.2
- ADRA2B (adrenoceptor alpha 2B): biochemical pActivity 7.23
- CYP2D6 (cytochrome P450 family 2 subfamily D member 6 (gene/pseudogene)): biochemical pActivity 6.9
- CYP2C19 (cytochrome P450 family 2 subfamily C member 19): biochemical pActivity 6.1
- LEF: biochemical pActivity 5.3

Compound: PD094230
